Organism: Mus musculus
Source: miEAA, NPInter mature

microRNAs (7):
- mmu-miR-495-3p
- mmu-miR-7b-5p
- mmu-miR-216a-5p
- mmu-miR-7a-5p
- mmu-miR-216b-5p
- mmu-miR-18b-5p
- mmu-miR-136-5p

microRNA set: Cul4a
